Organism: Canis lupus familiaris
Source: Gene Ontology annotations
Aspect: biological process
Evidence codes: IEA electronic annotation

Genes annotated directly: involved in, IEA (5):
SULT1B1, SULT1C4, SULT2B1, SULT1E1, SULT1C3

Further genes annotated to more specific terms (2):
PAPSS1 PAPSS2

GO term: 3'-phosphoadenosine 5'-phosphosulfate metabolic process
The chemical reactions and pathways involving 3'-phosphoadenosine 5'-phosphosulfate, a naturally occurring mixed anhydride. It is an intermediate in the formation of a variety of sulfo compounds in biological systems.
Identifier: GO:0050427
Synonyms: 3'-phosphoadenosine 5'-phosphosulfate metabolism; 3'-phosphoadenosine 5'-phosphosulphate metabolic process; 3'-phosphoadenosine 5'-phosphosulphate metabolism; 3'-phosphoadenylyl-sulfate metabolic process; 3'-phosphoadenylyl-sulfate metabolism; adenosine 3'-phosphate 5'-phosphosulfate metabolic process
Parent terms: is a sulfur compound metabolic process; is a purine ribonucleotide metabolic process; is a purine ribonucleoside bisphosphate metabolic process; is a oxoacid metabolic process
Child terms with annotated genes: 3'-phosphoadenosine 5'-phosphosulfate biosynthetic process (2)
